lipid phosphorylation (GO:0046834)
Caenorhabditis elegans, WormEnrichr library GO Biological Process 2018

Set type: genes annotated to a Gene Ontology biological process

Genes (12):
aap-1, pifk-1B, age-1, piki-1, ppk-3, pifk-1A, ttc-7, dgk-1, vps-34, C56A3.8, ZC8.6, sphk-1
